microRNA set: ARHGEF28
Species: Homo sapiens
Database: miEAA, miRTarBase mature

microRNAs (12):
hsa-miR-1226-3p, hsa-miR-19b-3p, hsa-miR-203a-3p, hsa-miR-302a-5p, hsa-miR-335-5p, hsa-miR-338-3p, hsa-miR-4310, hsa-miR-4635, hsa-miR-634, hsa-miR-6771-3p, hsa-miR-7157-5p, hsa-miR-7161-3p
